Organism: Homo sapiens
Source: Harmonizome dataset Reactome Pathways 2024
Set type: pathway
Association: protein-pathway associations from curated pathways
Measurement: association by literature curation

Genes (32):
BTK CD14 CD36 CHUK FGA FGB FGG HMGB1 IKBKB IKBKG IRAK4 LY96 MYD88 NFKB1 NFKB2 NFKBIA RELA S100A1 S100A8 S100A9 TICAM1 TIRAP TLR1 TLR10 TLR2
TLR3 TLR4 TLR5 TLR6 TLR7 TRAF3 UNC93B1

Set: Diseases of Immune System
Link: https://reactome.org/PathwayBrowser/#/R-HSA-5260271
